Disease: microcephaly-micromelia syndrome
Species: Homo sapiens
Database: Rat Genome Database disease ontology annotations
Description: A syndrome that is characterized by intrauterine growth retardation (IUGR), marked microcephaly, craniosynostosis, and severe malformation of the limbs, especially the arms and that has material basis in homozygous mutation in the DONSON gene on chromosome 21q22. Biallelic mutation in the DONSON gene can also cause microcephaly, short stature, and limb abnormalities, a less severe disorder.
Identifier: DOID:0081432
Parent terms: is a microcephaly; is a syndrome; is a osteochondrodysplasia
Evidence codes: IAGP association of genotype and phenotype

Genes annotated directly (1):
- DONSON (DNA replication fork stabilization factor DONSON): IAGP from OMIM; IAGP from ClinVar PMID:25741868
